Gene list: ermes complex
Species: Homo sapiens
Database: Harmonizome dataset COMPARTMENTS Text-mining Protein Localization Evidence Scores
Description: A protein complex that links the endoplasmic reticulum with mitochondria and may have a role in promoting exchange of calcium and phospholipids between the two organelles. The complex is also associated with actively replicating mitochondrial DNA nucleoids, and may further coordinate mitochondrial genome replication and membrane growth. (Gene Ontology, GO_0032865)
Set type: cellular component
Association: protein-cellular component associations from automated text-mining of biomedical literature
Measurement: association by text-mining

Genes (15):
TEX2, PDZD8, VPS39, ESYT2, BPIFA1, TOMM40, TOB1, TOMM7, RHOT1, SLURP1, HMBS, SAMM50, BPI, PLTP, CETP
